Organism: Rattus norvegicus
Source: Alliance of Genome Resources disease annotations
Evidence codes: IEA electronic annotation

Associated genes (1):
- Wdr19 (WD repeat domain 19): implicated via orthology, IEA based on WDR19 (Hsa)

Disease: asphyxiating thoracic dystrophy 5
An asphyxiating thoracic dystrophy that has material basis in homozygous mutation in the WDR19 gene on chromosome 4p14.
Identifier: DOID:0110089
Synonyms: ATD5; short-rib thoracic dysplasia 5 with or without polydactyly; SRTD5
Parent terms: is a asphyxiating thoracic dystrophy; is a autosomal recessive disease; is a respiratory failure
